# dTDP-rhamnose biosynthetic process

Organism: Escherichia coli K-12
Source: Gene Ontology annotations
Aspect: biological process
Evidence codes: IBA biological aspect of ancestor; IEA electronic annotation

The chemical reactions and pathways resulting in the formation of dTDP-rhamnose, a substance composed of rhamnose in glycosidic linkage with deoxyribosylthymine diphosphate.

Genes annotated directly (4):
- rfbA (glucose-1-phosphate thymidylyltransferase 1): involved in, IEA
- rfbB (dTDP-glucose 4,6-dehydratase 1): involved in, IEA
- rfbC (dTDP-4-dehydrorhamnose 3,5-epimerase): involved in, IBA; IEA
- rfbD (dTDP-4-dehydrorhamnose reductase): involved in, IBA; IEA

Identifier: GO:0019305
Synonyms: dTDP-rhamnose anabolism; dTDP-rhamnose biosynthesis; dTDP-rhamnose formation; dTDP-rhamnose synthesis
Parent terms: is a nucleotide-sugar biosynthetic process
